# Vascular System Injuries

Organism: Rattus norvegicus
Source: Rat Genome Database disease ontology annotations
Evidence codes: IAGP association of genotype and phenotype; IDA direct assay; IEP expression pattern; IMP mutant phenotype; ISO sequence orthology

Injuries to blood vessels caused by laceration, contusion, puncture, or crush and other types of injuries. Symptoms vary by site and mode of injuries and may include bleeding, bruising, swelling, pain, and numbness. It does not include injuries secondary to pathologic function or diseases such as ATHEROSCLEROSIS.

Genes annotated directly (18):
- Ace (angiotensin I converting enzyme): ISO from CTD PMID:19258495 | susceptibility, IAGP PMID:9484988
- Agtr1a (angiotensin II receptor, type 1a): ISO from CTD PMID:16982965
- Agtr2 (angiotensin II receptor, type 2): ISO from CTD PMID:16982965
- Apoe (apolipoprotein E): IEP PMID:21416056; ISO PMID:21163611
- Atp7a (ATPase copper transporting alpha): ISO from CTD PMID:20671235
- Bdkrb1 (bradykinin receptor B1): ISO from CTD PMID:16982965
- Bdkrb2 (bradykinin receptor B2): ISO from CTD PMID:16982965
- Grk2 (G protein-coupled receptor kinase 2): IEP PMID:28653218
- Hmox1 (heme oxygenase 1): ISO from CTD PMID:19234301
- Id2 (inhibitor of DNA binding 2): IEP PMID:11706002
- Iqgap1 (IQ motif containing GTPase activating protein 1): IEP PMID:15217908
- Nfe2l2 (NFE2 like bZIP transcription factor 2): ISO from CTD PMID:19234301
- Pecam1 (platelet and endothelial cell adhesion molecule 1): IDA PMID:22552115
- Pf4 (platelet factor 4): ISO PMID:23568488
- S1pr1 (sphingosine-1-phosphate receptor 1): ISO from CTD PMID:29609002
- Sell (selectin L): ameliorates, IMP PMID:1717513
- Spp1 (secreted phosphoprotein 1): ISO from CTD PMID:11868353
- Tnf (tumor necrosis factor): ISO from CTD PMID:19234301

Identifier: DOID:9000352
Synonyms: Vascular Injuries; Vascular Injury; Vascular System Injury
Parent terms: is a vascular disease; is a Wounds and Injuries
